carboxylic acid binding
Homo sapiens, Harmonizome dataset GO Molecular Function Annotations 2015

Interacting selectively and non-covalently with a carboxylic acid, any organic acid containing one or more carboxyl (COOH) groups or anions (COO-). (Gene Ontology, GO_0031406)

Link: http://amigo.geneontology.org/amigo/term/GO:0031406
Set type: molecular function

Genes (160):
AARS1, ACACB, ACOX1, ADH5, ADIPOQ, AGRN, AGXT, AKR1C1, AKR1C2, ALAS2, ALB, ALKBH3, ALOX5AP, APOC1, ASS1, CAD, CEP104, CPS1, CRABP1, CRABP2, CYP26A1, CYP26B1, CYP26C1, DBH, DDAH1,
DDAH2, DDC, DPYS, EGLN1, EGLN2, EGLN3, FABP1, FABP2, FABP3, FABP4, FABP5, FCN1, FFAR4, FMO3, FOLR1, FOLR2, FOLR3, FTCD, GAD1, GAD2, GCHFR, GCLC, GFPT1, GLRA1, GLRA2,
GLRA3, GLRA4, GLRB, GLUD1, GLUD2, GLUL, GNMT, GOT1, GPR143, GRHPR, GRIN1, GRIN2B, GRIN3A, GRIN3B, GRM7, GSS, HIF1AN, HLCS, HMGCL, HNF4A, IGF2R, IZUMO1R, KARS1, L1CAM, LCN12,
LRAT, MCCC1, NDUFAB1, NEDD4, NOS1, NOS2, NOS3, NR1H4, NR2F2, OGFOD1, OGFOD2, OGFOD3, OTC, OXER1, P3H1, P3H2, P3H3, P4HA1, P4HA2, P4HA3, P4HTM, PAH, PAM, PC, PCCA,
PCK1, PHYH, PIN1, PLA2G1B, PLOD1, PLOD2, PLOD3, PMP2, PPARD, PPARG, PTGDS, PYGL, RARA, RARS1, S100A8, S100A9, SCP2, SELE, SELP, SERPINA5, SHMT1, SHMT2, SLC19A1, SLC1A1, SLC1A3,
SLC46A1, SNCA, SRR, ST8SIA2, ST8SIA3, ST8SIA4, STARD5, STX3, TAT, TDO2, TH, THNSL2, TMLHE, TPH1, TPH2, TYMS, UBR1, UBR2, UGT1A1, UGT1A10, UGT1A3, UGT1A4, UGT1A6, UGT1A7, UGT1A8,
UGT1A9, UGT2B15, UGT2B17, UGT2B4, UGT2B7, VDR, VIL1, YARS2, YWHAB, YWHAE
